Organism: Homo sapiens
Source: Harmonizome dataset HMDB Metabolites of Enzymes
Set type: metabolite
Association: protein-metabolite associations by manual literature curation
Measurement: association by literature curation

Genes (77):
- PLA2G2D (phospholipase A2 group IID)
- ABCB4 (ATP binding cassette subfamily B member 4)
- BDH1 (3-hydroxybutyrate dehydrogenase 1)
- PLA2G1B (phospholipase A2 group IB)
- ATP8A1 (ATPase phospholipid transporting 8A1)
- PLA2G12A (phospholipase A2 group XIIA)
- SGMS1 (sphingomyelin synthase 1)
- PLD3 (phospholipase D family member 3)
- MOGAT2 (monoacylglycerol O-acyltransferase 2)
- APOA5 (apolipoprotein A5)
- PLA2G2C (phospholipase A2 group IIC)
- ATP8B4 (ATPase phospholipid transporting 8B4 (putative))
- PITPNM3 (PITPNM family member 3)
- SCGB1A1 (secretoglobin family 1A member 1)
- PLA2G2E (phospholipase A2 group IIE)
- PLSCR1 (phospholipid scramblase 1)
- ATP8B3 (ATPase phospholipid transporting 8B3)
- ATP10A (ATPase phospholipid transporting 10A (putative))
- PLA2G6 (phospholipase A2 group VI)
- LYPLA1 (lysophospholipase 1)
- CLC (Charcot-Leyden crystal galectin)
- PLA2G10 (phospholipase A2 group X)
- PLA2G4D (phospholipase A2 group IVD)
- PITPNM2 (phosphatidylinositol transfer protein membrane associated 2)
- ATP8A2 (ATPase phospholipid transporting 8A2)
- PNPLA6 (patatin like domain 6, lysophospholipase)
- LRAT (lecithin retinol acyltransferase)
- PLA2G2A (phospholipase A2 group IIA)
- PEMT (phosphatidylethanolamine N-methyltransferase)
- PLD1 (phospholipase D1)
- PLA2G12B (phospholipase A2 group XIIB)
- PLA2G5 (phospholipase A2 group V)
- PLA2G2F (phospholipase A2 group IIF)
- PLD2 (phospholipase D2)
- PITPNM1 (phosphatidylinositol transfer protein membrane associated 1)
- PEBP1 (phosphatidylethanolamine binding protein 1)
- PLA2G4C (phospholipase A2 group IVC)
- PLTP (phospholipid transfer protein)
- PLSCR3 (phospholipid scramblase 3)
- ATP11A (ATPase phospholipid transporting 11A)
- PLA2G4F (phospholipase A2 group IVF)
- CHPT1 (choline phosphotransferase 1)
- LYPLA2 (lysophospholipase 2)
- PITPNB (phosphatidylinositol transfer protein beta)
- PLSCR2 (phospholipid scramblase 2)
- PLA2G3 (phospholipase A2 group III)
- PLA2G4B (phospholipase A2 group IVB)
- LPCAT1 (lysophosphatidylcholine acyltransferase 1)
- ATP10B (ATPase phospholipid transporting 10B (putative))
- PLD4 (phospholipase D family member 4)
- ATP11C (ATPase phospholipid transporting 11C (ATP11C blood group))
- PLSCR5 (phospholipid scramblase family member 5)
- PEBP4 (phosphatidylethanolamine binding protein 4)
- PCYT1B (phosphate cytidylyltransferase 1B, choline)
- LPCAT2 (lysophosphatidylcholine acyltransferase 2)
- PLSCR4 (phospholipid scramblase 4)
- ATP11B (ATPase phospholipid transporting 11B (putative))
- PLA2G15 (phospholipase A2 group XV)
- LPCAT3 (lysophosphatidylcholine acyltransferase 3)
- LCAT (lecithin-cholesterol acyltransferase)
- ARFGAP1 (ARF GTPase activating protein 1)
- PTDSS1 (phosphatidylserine synthase 1)
- ATP9A (ATPase phospholipid transporting 9A)
- CHKA (choline kinase alpha)
- ATP10D (ATPase phospholipid transporting 10D (putative))
- CEPT1 (choline/ethanolamine phosphotransferase 1)
- PLCD3 (phospholipase C delta 3)
- PLD6 (phospholipase D family member 6)
- PCYT1A (phosphate cytidylyltransferase 1A, choline)
- SGMS2 (sphingomyelin synthase 2)
- PCTP (phosphatidylcholine transfer protein)
- PLB1 (phospholipase B1)
- ATP8B1 (ATPase phospholipid transporting 8B1)
- PLA2G4A (phospholipase A2 group IVA)
- PITPNA (phosphatidylinositol transfer protein alpha)
- ATP8B2 (ATPase phospholipid transporting 8B2)
- PLA2G4E (phospholipase A2 group IVE)

Gene list: PC(18:2(9Z,12Z)/18:3(9Z,12Z,15Z))
Link: http://www.hmdb.ca/metabolites/HMDB08141
